Organism: Bos taurus
Source: Gene Ontology annotations
Aspect: cellular component
Further genes annotated only to more specific terms: 764
Evidence codes: IEA electronic annotation

Genes annotated directly: part of, IEA (8):
- A0A3Q1LVV9
- A0AAF6ZNZ9
- ASPSCR1 (ASPSCR1 tether for SLC2A4, UBX domain containing)
- EEF1E1 (eukaryotic translation elongation factor 1 epsilon 1)
- POLR1D (RNA polymerase I and III subunit D)
- STK11 (serine/threonine kinase 11)
- VCP (valosin containing protein)
- VCPKMT (valosin containing protein lysine methyltransferase)

GO term: intracellular protein-containing complex
A protein-containing complex located intracellularly.
Identifier: GO:0140535
Parent terms: is a protein-containing complex
Child terms with annotated genes: ubiquitin ligase complex (273); proteasome complex (49); cytosolic tRNA wobble base thiouridylase complex (2); proteasome core complex (20); cAMP-dependent protein kinase complex (8); CAAX-protein geranylgeranyltransferase complex (2); calcium- and calmodulin-dependent protein kinase complex (2); calcineurin complex (5); protein kinase CK2 complex (3); aminoacyl-tRNA synthetase multienzyme complex (9); protein N-acetylglucosaminyltransferase complex (1); proteasome core complex, alpha-subunit complex (9); TRAPP complex (15); CCR4-NOT complex (13); CCR4-NOT core complex (5); beta-catenin destruction complex (8); RNA polymerase complex (87); glutamyl-tRNA(Gln) amidotransferase complex (3); BLOC complex (17); protein acetyltransferase complex (84); ubiquitin conjugating enzyme complex (8); mannosyltransferase complex (6); nucleotide-activated protein kinase complex (7); guanyl-nucleotide exchange factor complex (23); 4-aminobutyrate transaminase complex (1); ribonuclease H2 complex (3); CBM complex (2); Bcl3-Bcl10 complex (1); I-kappaB/NF-kappaB complex (2); elongator holoenzyme complex (6); BRCA2-MAGE-D1 complex (1); RNA cap binding complex (11); aryl hydrocarbon receptor complex (5); TOR complex (10); DNA polymerase complex (18); DBIRD complex (1); methionine adenosyltransferase complex (3); nonhomologous end joining complex (7); CRD-mediated mRNA stability complex (3); tRNA-splicing ligase complex (7); centralspindlin complex (2); cytosolic [4Fe-4S] assembly targeting complex (6); ciliary transition fiber (5); BORC complex (8); protein folding chaperone complex (35); centriolar subdistal appendage (6); endonuclease complex (43)
